Transcription factor: CIC (capicua transcriptional repressor)
Species: Homo sapiens
Database: ChEA3 tissue library, urinary
Content: genes co-expressed with the factor in samples of this tissue

Co-expressed genes (300):
FBRSL1, PRR12, TNRC18, SKI, KMT2B, SCAF1, DOT1L, RFX1, WIZ, DYRK1B, MAP3K10, SAMD1, ZNF865, REXO1, ZNF316, TMEM240, PAK4, ZNF219, TESK1, ZC3H4, ADGRL1, SETD1B, ZNF787, CAPN15, DRD4,
MAP2K7, BAHCC1, CBARP, TCF3, DUSP8, FBRS, FASTK, FAM53B, TSC22D4, ZBTB17, ARHGAP39, GIGYF1, GRIN3B, PRRC2A, BRD1, FIZ1, BICRA, SH2B2, MED25, CASKIN1, MLLT1, ANO8, MBD3, ANKRD11, ZNF579,
MAP1S, SSBP4, INPPL1, GPSM1, SCRIB, KCTD15, SRF, P2RY11, PEX6, MEX3D, ZNF574, ARHGDIA, NCKAP5L, SBF1, ZNF282, FAM171A2, ZFPM1, FOXD1, PKD1P6, CHERP, NBPF25P, LMTK1, ZNF516, AJM1, CRTC1,
PROB1, SIN3B, ATN1, ERF, ABHD17A, PITPNM1, CSNK1G2, ULK1, TYK2, RP11-2C24.5, AXIN1, DCAF15, FEM1AP2, SIX5, MEGF8, FSCN1P1, PBX2P1, PKD1, EBF4, CCAR2, IRF2BP1, AHDC1, CLASRP, PKNOX2, NCOR2,
CTD-2571E19.3, TUBBP1, TBKBP1, GAPDHP2, TUBB8P4, NPM1P14, HDAC5, ZNF598, RP11-627K11.1, GJC2, ZNF646, ACTBP8, PACS2, LRP3, PCIF1, LRCH4, FKRP, RNF44, FKBP4P6, ARMC5, TNRC18P3, GMEB2, EEF1A1P2, SLC25A1P3, CEP170B,
DENND4B, FAM193B, PHRF1, MBD6, RP11-125H8.1, RPSAP46, CC2D1A, EEF1GP5, RPL27AP5, STRN4, HOXD11, PHB1P11, AC003006.7, FGD1, KIF26A, BRD3, RPS26P28, NTN3, RAVER1, AC012354.8, RP11-12D5.5, PIP5K1C, CCDC166, SBNO2, SOCS7,
TMEM259, ZNF703, HCFC1, USP20, BTBD2, BRSK1, FBXL19, YY1, NBPF17P, H2AC3P, NISCH, PTPN23, FAM90A14, RP3-347M6.2, NXT1P1, HMGB2P1, RP11-254A17.1, CPSF1, GJD2, TSC2, ELK2AP, PHF2, RP11-206P5.2, SPPL2B, INSM1,
BAK1P2, APC2, AC003002.4, MED26, INTS15, EGLN2, RP11-528A10.1, ZNF414, ARHGAP33, AC002069.5, TUBBP10, EIF4A1P7, INTS1, RP11-90H3.1, ZNF335, RBM10, ASXL1, NACC1, MIDN, ADIPOR1P2, CBX4, NF1P5, BRD4, PCED1A, GBP1P1,
C2CD4C, ADAMTS13, ESRRAP1, TMEM201, PRRC2B, TCAP, FCGR2A, NLGN2, MTA1, DUS3L, SRRT, CTD-2375G15.1, PIM3, RPS2P6, SYMPK, ABCA2, BICC1, PPP1R12C, KMT2D, SAMD11, ZNF512B, RPSAP2, RARA, RP11-274J2.1, FZR1,
STK11, IRS2, GIT1, CAPN10, RPL7P54, XAB2, PLEKHM2, UNK, TCAF1P1, AC037459.4, ETF1P1, SMIM45, ATG2A, TBPL2, ISYNA1, ZNF687, RPL4P5, RPSAP4, AC103564.6, PRELID3BP6, GRAMD1A, ZDHHC8, BRAT1, LDB1, RP11-958N24.1,
ZNF628, MEPCE, PRR7, TMEM94, JUND, CROCC, AP000354.2, FOXP4, RCC2P7, EHMT2, AC009299.5, LZTS2, CTB-33G10.1, RP11-289I10.2, PTOV1, ELL, FBXL14, LRFN3, PRR18, CTU1, OTUD5, BCORL1, PLEKHG2, HNRNPUL2-BSCL2, CTC-281F24.5,
ANKRD13B, KAT2A, CBX8, RBM15B, DMPK, ADAT3, GNL1, RNPS1P1, AC093698.1, AKAP17A, USF2, PHB1P3, B4GALNT4, ACAP3, EEF1A1P8, TBL3, PPP1R3F, ATXN7L3, FAM90A5, TRIM28, DNAJB5P1, SOX12, RP11-454K7.2, CRAMP1, PIAS4
